Set: sexual dysfunction
Species: Homo sapiens
Database: Harmonizome dataset GWASdb SNP-Disease Associations
Link: http://jjwanglab.org/gwasdb/gwasdb2/gwasdb2/go_trait/DOID:1876
Set type: disease
Association: gene-disease associations by manual GWAS curation
Measurement: genetic association by data aggregation from genome-wide association and other genetic association studies

Genes (18):
- IRF4 (interferon regulatory factor 4)
- ACOXL (acyl-CoA oxidase like)
- FSHR (follicle stimulating hormone receptor)
- SP140 (SP140 nuclear body protein)
- MDGA2 (MAM domain containing glycosylphosphatidylinositol anchor 2)
- TTC7A (tetratricopeptide repeat domain 7A)
- IRF8 (interferon regulatory factor 8)
- PTGFRN (prostaglandin F2 receptor inhibitor)
- ADAMTS19 (ADAM metallopeptidase with thrombospondin type 1 motif 19)
- LRP1B (LDL receptor related protein 1B)
- FARP2 (FERM, ARH/RhoGEF and pleckstrin domain protein 2)
- PHACTR2 (phosphatase and actin regulator 2)
- AOPEP (aminopeptidase O (putative))
- RMDN2 (regulator of microtubule dynamics 2)
- GLI2 (GLI family zinc finger 2)
- CELA2A (chymotrypsin like elastase 2A)
- F13B (coagulation factor XIII B chain)
- CNNM3 (cyclin and CBS domain divalent metal cation transport mediator 3)
